# ZBTB24

Organism: Homo sapiens
Source: miEAA, miRTarBase mature

microRNAs (30):
hsa-miR-1297, hsa-miR-98-5p, hsa-miR-660-3p, hsa-miR-6736-3p, hsa-miR-6829-3p, hsa-miR-23b-5p, hsa-miR-6742-3p, hsa-miR-26a-5p, hsa-miR-4485-5p, hsa-miR-26b-5p, hsa-miR-1304-3p, hsa-miR-939-3p, hsa-miR-1281, hsa-miR-7156-3p, hsa-miR-6890-3p, hsa-miR-6791-3p, hsa-miR-151a-3p, hsa-miR-4465, hsa-let-7d-5p, hsa-miR-1343-3p, hsa-miR-218-5p, hsa-miR-1184, hsa-miR-4418, hsa-miR-509-3-5p, hsa-miR-6852-5p,
hsa-miR-196a-5p, hsa-miR-6513-3p, hsa-miR-23a-5p, hsa-miR-6783-3p, hsa-miR-509-5p
